regulation of MAPK cascade (GO:0043408)
Mus musculus, miEAA, GO Annotations indirect mature

microRNAs (90):
- mmu-miR-103-3p
- mmu-miR-106a-5p
- mmu-miR-106b-5p
- mmu-miR-124-5p
- mmu-miR-128-3p
- mmu-miR-129-5p
- mmu-miR-130a-3p
- mmu-miR-130b-3p
- mmu-miR-135a-5p
- mmu-miR-136-5p
- mmu-miR-137-3p
- mmu-miR-141-3p
- mmu-miR-149-5p
- mmu-miR-150-5p
- mmu-miR-15a-5p
- mmu-miR-16-5p
- mmu-miR-17-5p
- mmu-miR-181a-5p
- mmu-miR-1894-5p
- mmu-miR-190a-5p
- mmu-miR-1941-3p
- mmu-miR-1948-3p
- mmu-miR-19a-3p
- mmu-miR-19b-3p
- mmu-miR-200b-3p
- mmu-miR-204-5p
- mmu-miR-206-3p
- mmu-miR-20a-5p
- mmu-miR-20b-5p
- mmu-miR-216a-5p
- mmu-miR-216b-5p
- mmu-miR-219a-5p
- mmu-miR-223-3p
- mmu-miR-224-5p
- mmu-miR-24-3p
- mmu-miR-291a-5p
- mmu-miR-291b-3p
- mmu-miR-291b-5p
- mmu-miR-297a-5p
- mmu-miR-301a-3p
- mmu-miR-301b-3p
- mmu-miR-3057-3p
- mmu-miR-3062-5p
- mmu-miR-3065-5p
- mmu-miR-3067-5p
- mmu-miR-3090-3p
- mmu-miR-3093-5p
- mmu-miR-30d-5p
- mmu-miR-30e-5p
- mmu-miR-31-5p
- mmu-miR-3105-3p
- mmu-miR-3108-5p
- mmu-miR-324-3p
- mmu-miR-325-3p
- mmu-miR-329-3p
- mmu-miR-339-5p
- mmu-miR-340-5p
- mmu-miR-342-3p
- mmu-miR-343
- mmu-miR-3473c
- mmu-miR-34b-5p
- mmu-miR-362-3p
- mmu-miR-377-3p
- mmu-miR-3964
- mmu-miR-3971
- mmu-miR-425-5p
- mmu-miR-452-3p
- mmu-miR-466f-3p
- mmu-miR-466i-3p
- mmu-miR-466q
- mmu-miR-467f
- mmu-miR-503-5p
- mmu-miR-509-5p
- mmu-miR-5101
- mmu-miR-5110
- mmu-miR-5127
- mmu-miR-532-3p
- mmu-miR-541-5p
- mmu-miR-590-3p
- mmu-miR-669f-3p
- mmu-miR-682
- mmu-miR-721
- mmu-miR-758-3p
- mmu-miR-760-5p
- mmu-miR-7b-5p
- mmu-miR-874-3p
- mmu-miR-883a-3p
- mmu-miR-883b-3p
- mmu-miR-9-5p
- mmu-miR-93-5p
